Module: M15.25
Species: Homo sapiens
Database: BloodGen3 blood transcription modules
Module aggregate: A4
Method: co-expression across 16 blood transcriptome conditions

Genes (38):
TFRC, RMC1, TSPAN17, ARHGAP45, GSTM2, STRAP, CNDP2, JAK1, CDC16, LOC613037, BTN3A1, SLC20A1, GSTM1, FAM3A, MS4A7, CBX7, SMIM14, LOC730994, EIF5A, RSRP1, MYO1G, MANF, WASH3P, DOP1B, FAM110A,
DUSP6, PARL, LOC338758, BTG2, SPG7, BSCL2, ARIH2, CEPT1, NAP1L4, SF3B2, CCDC92, TNRC6B, COX19
